white sponge nevus
Rattus norvegicus, Rat Genome Database disease ontology annotations

A skin disease characterized by a defect in the normal process of keratinization of the mucosa.

Identifier: DOID:0050448
Synonyms: hereditary mucosal leukokeratoses; hereditary mucosal leukokeratosis; white sponge nevus of Cannon
Parent terms: is a Genetic Skin Diseases
Child terms with annotated genes: white sponge nevus 1 (1); white sponge nevus 2 (1)
Evidence codes: ISO sequence orthology; ISS sequence or structural similarity

Genes annotated directly (2):
- Krt13 (keratin 13): ISO from CTD; ISS from MouseDO
- Krt4 (keratin 4): ISO from CTD; ISS from MouseDO
